# Tfap2b (transcription factor AP-2 beta)

Organism: Mus musculus
Source: DoRothEA, low-confidence levels D and E
Confidence scale: A (highest, curated) to E (lowest, predicted from motifs or co-expression)

Confidence E, negative mode of regulation (1):
Adipoq

Confidence E, positive mode of regulation (774):
1110004F10Rik, 2300009A05Rik, Abca12, Abcf1, Abhd14b, Abhd17a, Abr, Acaca, Acadvl, Acp7, Actb, Actn4, Adam11, Adamts14, Adamts18, Adamtsl5, Adcy1, Adcyap1r1, Add1, Adgrb3, Adh7, Adtrp, Ahnak, Aipl1, Ajap1,
Ak5, Aldh1a2, Alx4, Ank, Ank1, Ankrd53, Anxa11, Anxa8, Apc2, Apcdd1, Apip, Aplp1, Aqp2, Arhgap40, Arhgef16, Arid3a, Arpc4, Asns, Atp10a, Atp2b2, Atp2c2, Atp5f1c, Atp5pd, Atp7a, Atxn2,
AU022252, Aurkaip1, B4galnt1, B4galnt3, Bace2, Bad, Bckdha, Bend6, Best3, Bhlha9, Bhmt2, Blmh, Bloc1s6, Bnc1, Bnc2, Btbd1, Btk, C1qb, C2cd4c, C9orf72, Cachd1, Cadm4, Calm1, Calm4, Calm5,
Calml3, Capn12, Capn15, Capn3, Caprin1, Capzb, Card10, Caskin1, Casp14, Cav3, Cbx7, Cbx8, Ccdc73, Ccdc88a, Cck, Ccnf, Ccng2, Cd82, Cd8b1, Cdc16, Cdc42bpg, Cdca7l, Cdhr5, Cdk11b, Cecr2,
Cep112, Chd7, Chkb, Chrm1, Chrna7, Ciao3, Clca2, Clca4a, Clca4b, Cldnd2, Cluh, Cnot11, Cntn2, Col18a1, Col5a2, Col6a5, Coq7, Cpne5, Cpne8, Crhr1, Crhr2, Crlf3, Cryab, Csk, Csn3,
Cst9, Cstdc2, Ctdsp1, Ctdsp2, Ctdspl, Cuedc1, Cx3cr1, Cxxc5, Cyp46a1, D16Ertd472e, D1Pas1, Dalrd3, Dao, Dapk2, Ddr1, Ddx3x, Dedd2, Dlg4, Dlgap4, Dlx4, Dmgdh, Dnaaf9, Dnajb5, Doc2b, Dpagt1,
Drd1, Dsg3, Dst, Dvl1, E2f2, E2f4, Ednra, Efhd2, Efna2, Ehbp1l1, Eif2ak4, Eif4g2, Elapor1, Enho, Eno2, Epb41l1, Erbb2, Erbb3, Erc1, Ercc2, Ergic1, Esrp1, Exoc3l2, Exosc5, Fads1,
Fads3, Fam107a, Fam169a, Fam178b, Fam25a, Far1, Fas, Fbl, Fbxl16, Fbxo10, Fbxo15, Fbxo32, Fbxo45, Fech, Fgf11, Fgf16, Fgf4, Fgfr1, Fgfrl1, Fkbp2, Flii, Foxa1, Foxn1, Frey1, Fzr1,
Gaa, Gabrq, Galnt2, Galnt2l, Garem2, Garin5b, Garre1, Gas7, Gata1, Gata2, Gcn1, Gdnf, Gfra3, Gh, Gjb1, Gjb6, Gjc2, Gldn, Gna12, Gna15, Gnai2, Golga4, Golim4, Gpr108, Gpr137,
Gpr153, Gpr4, Gpr62, Gpr63, Gpr87, Gprc5a, Gprc5b, Gpsm3, Gpx4, Gramd2a, Gramd4, Grb10, Grhl2, Grhl3, Grin2c, Grk3, Grk4, Gsr, Gstt2, Gucd1, Gys1, Hba-a1, Hba-a2, Hdac11, Hdac6,
Hic1, Hipk3, Hivep3, Hlcs, Hmgxb3, Hnrnpa3, Hnrnpul2, Hoxa13, Hoxc11, Hoxc13, Hsf2bp, Hsf4, Hsh2d, Hspg2, Iba57, Idi1, Ift140, Ikbip, Il17re, Il23a, Impdh1, Inpp5a, Inpp5f, Iqsec2, Irak2,
Irx3, Irx4, Irx5, Irx6, Itga5, Itgb1, Itih4, Itpka, Itsn1, Jade2, Jdp2, Kank3, Kcnab2, Kcne5, Kcnh3, Kcnip4, Kcnma1, Kcnmb4, Kcnq5, Kdf1, Kdm2a, Kif4, Kiss1r, Klf3, Klf6,
Klf8, Klhl26, Klk11, Klk7, Klk8, Klrg2, Kmt2a, Kprp, Krt1, Krt15, Krt17, Krt19, Krt31, Krt33a, Krt33b, Krt5, Krt75, Krt8, Krt80, Krt82, Krtap1-5, Krtcap3, Kxd1, Lair1, Large2,
Ldah, Ldlrad4, Lelp1, Letm1, Lgals7, Lhx3, Lhx8, Lifr, Lig3, Lilra5, Lilra6, Lipe, Llgl1, Lmo1, Lmtk3, Loxhd1, Lrp10, Lrrc10b, Lrrn1, Ltbp3, Ly6d, Lypd2, Lypd6b, Lysmd2, Lzic,
Macrod1, Mafk, Mag, Map2k3, Map4k2, Map4k5, Map7d2, Mapk4, Mapkbp1, Mapre3, Marchf11, Marchf9, Marveld3, Mau2, Mcoln3, Mef2a, Mib2, Mitf, Mllt1, Mlx, Mmp11, Mocs2, Morf4l1, Mpst, Mrpl38,
Mrpl51, Mrps6, Msh6, Msl1, Msln, Msmo1, Msrb3, Mt4, Mtss2, Muc15, Myadm, Myrf, Mysm1, Myt1l, Nadk2, Nat8l, Ncapd2, Nccrp1, Ncf4, Nckipsd, Ncln, Ndrg2, Ndst1, Ndufaf3, Nectin4,
Nfatc3, Nfatc4, Nfe2, Nfic, Nhlrc4, Nkain1, Nkx3-2, Nkx6-3, Nmnat1, Noc2l, Nol4, Nol4l, Nop14, Npas2, Npy, Nr2c2, Nr2f6, Nr4a3, Nrp2, Nt5dc1, Nt5dc3, Ntn3, Ntng1, Ocln, Onecut2,
Opa3, Opcml, Orai3, Orc6, Osbp2, Otop2, Otop3, Oxa1l, P2ry2, P3h1, Pabpc4, Padi3, Padi4, Pald1, Palm, Pals1, Papln, Pax2, Pax3, Pbk, Pcbp4, Pcdh9, Pcsk2, Pcsk4, Pdcl2,
Pde4a, Pdia6, Pdxk, Pdzd11, Pdzd2, Pdzd9, Per3, Perm1, Pfas, Pgghg, Pglyrp3, Pglyrp4, Pgpep1, Phc2, Phf21b, Phldb2, Pi4k2a, Pigh, Pigq, Pigyl, Pik3r2, Pira2, Pirb, Piwil4, Pkhd1,
Pkm, Pkp2, Pla2g4b, Pla2g4f, Plb1, Plcd1, Plcz1, Plekha8, Plekhb1, Plekhg4, Plekhg6, Plekhm1, Plekhn1, Plxnb2, Plxnc1, Pnp, Pnp2, Pnpla5, Pold1, Polk, Polr3d, Polrmt, Por, Ppara, Ppfia4,
Ppif, Ppil2, Ppm1e, Ppm1n, Ppp1r12c, Ppp1r14b, Prdm2, Preb, Prickle1, Prickle3, Prkaca, Prkacb, Prmt8, Prrc2c, Prrg4, Ptafr, Ptbp1, Ptdss2, Ptf1a, Ptgds, Pth, Pth2, Ptma, Pttg1ip, Pum3,
Pyroxd2, Rab34, Rab36, Rab3b, Rad23a, Ramp3, Rapsn, Rarg, Rasef, Rassf3, Rassf4, Raver2, Rbm24, Rbm38, Rbmy, Rbpj, Rdh10, Reep6, Rest, Rgcc, Rgma, Rgs11, Rhbdf1, Rhot2, Rims4,
Riox1, Ripor1, Rit2, Rnf2, Rnf223, Rnf24, Rpl7, Rps2, Rrm2b, Rrp1b, Rtbdn, Rtn4r, Ruvbl2, Ryr1, Sack1b, Sack1f, Sarm1, Sash3, Sbf2, Sbsn, Scarb1, Scnn1g, Scyl1, Sdc3, Sec16a,
Sel1l3, Septin9, Sergef, Serpina11, Serpinb11, Serpinb12, Serpinb3a, Serpinb3b, Serpinb3c, Serpinb3d, Serpinb5, Serpinb7, Sertad4, Setbp1, Sfn, Sgk1, Sgk2, Sh3bp1, Sh3kbp1, Shb, Shkbp1, Shroom2, Shroom3, Shtn1, Siglece,
Sik1, Six2, Ski, Slc15a3, Slc17a5, Slc17a7, Slc19a1, Slc20a2, Slc25a25, Slc35b2, Slc35e4, Slc39a5, Slc47a1, Slc4a4, Slc5a3, Slc66a3, Slc67a1, Slc6a13, Slco1b2, Slco4a1, Slfn5, Smad6, Smad7, Smcr8, Smim19,
Smim24, Snn, Snrpd3, Socs7, Sorbs3, Sox21, Sox6, Spata32, Spatc1, Spats1, Spdye4a, Spdye4b, Spin1, Spmap2, Spmip9, Sprr4, Spryd4, Srd5a1, Srsf4, Ssbp3, Ssh3, St6gal1, Stard8, Stc2, Stim1,
Stmn1, Strip1, Strn4, Stx16, Sugp1, Sun1, Sv2c, Syne1, Syt8, Tacr2, Tada2a, Tbc1d16, Tbc1d17, Tbl1x, Tcerg1l, Tdrkh, Tead2, Tent5b, Tex2, Tfap2a, Tfap2c, Tfap4, Tfeb, Th, Tie1,
Tifa, Timm21, Tlcd3a, Tle2, Tlnrd1, Tm7sf2, Tmc6, Tmem114, Tmem120a, Tmem176a, Tmem178, Tmem201, Tmem26, Tmem52, Tmem54, Tmod2, Tmprss11f, Tnk1, Tnni3, Tns1, Top3a, Tox2, Tpgs1, Tpm1, Tpmt,
Tpte, Trappc14, Trim28, Trim29, Trmt1, Trnp1, Trp73, Trpc4ap, Trpm5, Tsen34, Tspan9, Tssk3, Ttc39a, Ttc6, Ttc7, Ttc9c, Ttll12, Ttll3, Ttyh1, Txnl4a, Txnrd1, Ube2i, Ube3c, Ube4b, Ucn2,
Ugt1a10, Ugt1a8, Ugt1a9, Ulbp1, Umod, Unc93a, Unc93a2, Uncx, Upk3a, Uqcrh, Ush1g, Usp31, Usp43, Usp44, Usp7, Vcl, Vegfb, Vma12, Vps35, Vrk2, Was, Washc1, Wdr1, Wdr37, Wdr53,
Wdr81, Wdr83, Wfdc5, Wtap, Wwc2, Xpo6, Zbtb22, Zc4h2, Zdhhc23, Zeb1, Zfp324, Zfp334, Zfp384, Zfp385a, Zfp469, Zfp526, Zfp583, Zfp653, Zfp78, Zfyve27, Zmym2, Zmym5, Zpbp, Zscan21
